# Virion - Herpesvirus

Organism: Mus musculus
Source: miEAA, KEGG mature

microRNAs (19):
- mmu-miR-539-3p
- mmu-miR-381-3p
- mmu-miR-1960
- mmu-miR-9-5p
- mmu-miR-362-3p
- mmu-miR-329-3p
- mmu-miR-1894-5p
- mmu-miR-340-5p
- mmu-miR-466q
- mmu-miR-335-3p
- mmu-miR-148b-3p
- mmu-miR-34b-5p
- mmu-miR-374c-5p
- mmu-miR-152-3p
- mmu-miR-677-5p
- mmu-miR-30e-5p
- mmu-miR-148a-3p
- mmu-miR-218-5p
- mmu-miR-190a-5p
